Organism: Homo sapiens
Source: Harmonizome dataset CTD Gene-Chemical Interactions
Set type: chemical
Association: gene-chemical associations by manual literature curation
Measurement: association by literature curation

Genes (12):
AIFM1 AKT1 BAK1 BAX CASP3 CASP8 CYCS MAP2K1 MAPK1 MAPK3 MAPK8 MTOR

Gene list: perifosine
A phospholipid consisting of 1,1-dimethylpiperidinium-4-yl hydrogen phosphate in which the hydrogen is replaced by a stearyl (octadecyl) group. (Chemical Entities of Biological Interest Ontology, CHEBI_67272)
Link: http://ctdbase.org/detail.go?type=chem&acc=C105905
